Transcription factor: DRAP1 (DR1 associated protein 1)
Species: Homo sapiens
Database: ChEA3, GTEx co-expression library
Content: the 300 genes whose expression follows the factor's most closely across GTEx samples

Co-expressed genes (300):
FIBP, RPL26L1, UBE2S, ELOB, NUDT1, ERCC2, TIMM50, SURF2, MEA1, RANBP1, ANAPC11, TRIP13, SLC35E4, DIAPH3, DPCD, NAA38, SLC39A3, IGF2BP1, MED19, SAC3D1, MYG1, KPNA2, HYLS1, AK6, PSMC3IP,
MRPL28, BUD31, NUTF2, PBK, FAM216A, AMZ2, PTTG1, TPGS2, GET3, AUNIP, PSMG1, WASHC3, PFDN6, SPDL1, SWI5, UBE2N, EFCAB11, CDCA2, CCDC34, MRPL51, CDC25C, COPRS, PDE6D, GLRX2, KIF18A,
MSL3B, AURKAIP1, C8orf48, C11orf68, TRAPPC5, ALYREF, NTMT1, TIPIN, CDC45, METTL6, RUVBL2, GTF2A2, HDGFL2, POC1A, JMJD1C-AS1, PTPMT1, CKS2, PPP1R7, RPGRIP1L, LSM4, IFT22, TXNL4A, TUBG1, NEK2, CWC27,
TNPO1-DT, ELOF1, ZWILCH, PTRHD1, ZNHIT2, NELFE, RAD51D, ZNF213, PTPRG-AS1, POLR2I, CATSPER2P1, YBEY, SGO2, NECTIN3, SUV39H2, LINC00662, HTR7, CDKN3, KIF9, NUF2, FSIP1, CCNB2, MKRN2, NDUFAF3, CCT2,
MFF, MORN2, TTLL1, RACGAP1, RAE1, TTK, LYAR, GEMIN6, RPL39L, THOP1, CDKL3, WDR53, CDC20, DYNLT2B, RUVBL1, AKAP9, ARL9, MRGBP, CPSF3, C6orf52, SPA17, MRPL36, SNAPC1, CENPS, ATP6V1F,
UBE2D2, PRR19, PKMYT1, PDRG1, NKAPL, DBF4B, MILIP, PLK1, DRG1, TBC1D10B, KIF2C, C18orf54, CHCHD6, TUBB4B, DEPDC1, MCMDC2, HSF2BP, DYRK4, VCF1, LINC00452, JPT1, PPME1, ELP5, DGCR6L, LMNB2,
AARSD1, NRAV, HARBI1, STK4-DT, MON1A, PFKP, TBPL1, NAV2-AS5, LIAT1, DMC1, KIF15, RNASEH2A, HIRIP3, KIF24, GPR137, ESS2, EMC8, PGP, UBE2J2, SPAG5, SNRPC, ZNF33A, CENPU, KNL1, MOK,
PACRGL, AFG1L, RABIF, RAD51, CKAP2, CDC25A, FOXM1, TSLIG3A, ATP6V1E2, LINC01204, CSE1L, LINC01356, NDUFV2-AS1, PCAT6, CDCA5, SARNP, CETN3, IL13RA2, EIF4G3, SPATA33, PLAC8L1, CCT7, LINC00703, DTD1, FAM53A,
IFI27L1, GRK4, THUMPD3, ZNF829, STEAP1B, FIP1L1, HMGA2, SAMD15, MICOS13, SRPK2, C16orf95, CD46, YBX1, PIERCE1, CWC15, ZNF571-AS1, DBIL5P, BIRC5, MAP1S, TPX2, ZSCAN5A, LRRC73, MEIG1, PTDSS2, SRSF12,
NACC1, HMGA1, FAM229B, SSNA1, FAM181A, COX7A2, LINC02454, SPESP1, TEX30, TOMM34, UBE2T, ZNF560, DAW1, PPM1G, UBBP4, C2orf42, FAM86JP, NEDD8, UBE2M, LY6K, LRRC27, PSMB7, EXOSC4, TMPO-AS1, DBF4,
MRPL52, ABCA17P, CATSPER1, CFAP184, EID3, PLK4, CCDC157, GINS1, ZKSCAN5, ADAM21, PRC1, POLR2D, ERI3, KRABD1, ELOC, DDX25, AP2S1, AURKA, ADO, MAD2L2, SLC4A1AP, BRAP, MYLK-AS1, MIS18A, KDM4D,
KHNYN, KCNV2, SNUPN, MRPL47, C9orf40, CCDC89, SPACA9, EIF5AL1, LINC02076, KLHDC9, PRKAR2A-AS1, SPATA24, LKAAEAR1, FAM225B, RAD54L, MYOSLID, EEF2KMT, TEX29, TZMP1, DNAL4, FAM225A, DHX57, ZNF574, LEKR1, CKAP5
